Organism: Candida albicans SC5314
Source: Gene Ontology annotations
Aspect: biological process
Evidence codes: IBA biological aspect of ancestor

Genes annotated directly (1):
- VAC8 (protein anchor): involved in, IBA

GO term: nucleus-vacuole junction assembly
The aggregation, arrangement and bonding together of a set of components to form a nucleus-vacuole junction (NVJ), membrane contact sites formed between the vacuole membrane and the outer nuclear membrane. In S. cerevisiae these contacts are mediated through direct physical interaction between Vac8p and Nvj1p. The NVJ plays roles in piecemeal microautophagy of the nucleus and in the cytoplasm-to-vacuole targeting pathway.
Identifier: GO:0071562
Synonyms: nucleus-vacuole junction formation; NV junction assembly; NV junction formation; NVJ assembly; NVJ formation
Parent terms: is a cellular component assembly; is a organelle localization by membrane tethering
